GO term: smoothened signaling pathway
Species: Gallus gallus
Database: Gene Ontology annotations
Description: The series of molecular signals generated as a consequence of activation of the transmembrane protein Smoothened.
Identifier: GO:0007224
Synonyms: hedgehog signaling pathway; smoothened signalling pathway
Parent terms: is a cell surface receptor signaling pathway
Aspect: biological process
Evidence codes: IBA biological aspect of ancestor; IEA electronic annotation; IMP mutant phenotype; ISS sequence or structural similarity; NAS non-traceable author statement

Genes annotated directly (8):
- SMO (smoothened, frizzled class receptor): involved in, IBA; IEA; ISS
- SEPTIN2L (septin 2 like): involved in, ISS
- TALPID3: involved in, IMP PMID:16702409; IEA
- TMEM17 (transmembrane protein 17): involved in, IEA; ISS
- PTCH1 (patched 1): involved in, NAS PMID:8620849
- TMEM231 (transmembrane protein 231): involved in, ISS; IEA
- IHH (indian hedgehog): involved in, IMP PMID:23928032; ISS; IBA; IEA
- HIPK2 (homeodomain interacting protein kinase 2): involved in, ISS; IBA

Genes annotated directly: involved in, IBA; IEA (8):
DHH, GLI1, GLI3, HSPB11, SHH, STK36, TCTN2, TCTN3

Genes annotated directly: involved in, IEA (15):
- A0A8V0ZUE7
- ARL13B (ADP ribosylation factor like GTPase 13B)
- B9D1 (B9 domain containing 1)
- CC2D2A (coiled-coil and C2 domain containing 2A)
- CHRD (chordin)
- EVC (EvC ciliary complex subunit 1)
- EVC2 (EvC ciliary complex subunit 2)
- IFT172 (intraflagellar transport 172)
- IFT27 (intraflagellar transport 27)
- NOG (noggin)
- PKD2L1 (polycystin 2 like 1, transient receptor potential cation channel)
- SEPTIN2 (septin 2)
- TA3 (TALPID3)
- TTBK2 (tau tubulin kinase 2)
- ZIC3 (Zic family member 3)

Genes annotated directly: involved in, IBA (8):
DISP2, MGRN1, SCUBE3, SCUBE1, SCUBE2, GLI2, DISP1, STIL
